# Solitary Fibrous Tumors

Organism: Homo sapiens
Source: Rat Genome Database disease ontology annotations
Evidence codes: EXP inferred from experiment

Rare neoplasms of mesenchymal origin, usually benign, and most commonly involving the PLEURA (see SOLITARY FIBROUS TUMOR, PLEURAL). They also are found in extrapleural sites.

Genes annotated directly (2):
- NAB2 (NGFI-A binding protein 2): EXP from CTD PMID:23313952
- STAT6 (signal transducer and activator of transcription 6): EXP from CTD PMID:23313952

Identifier: DOID:9002958
Synonyms: Solitary Fibrous Tumor
Parent terms: is a fibroma
